Organism: Schizosaccharomyces pombe
Source: Gene Ontology annotations
Aspect: molecular function
Evidence codes: IEA electronic annotation; ISS sequence or structural similarity

Genes annotated directly (1):
- thr1: enables, IEA; ISS

GO term: homoserine kinase activity
Catalysis of the reaction: L-homoserine + ATP = O-phospho-L-homoserine + ADP + 2 H+.
Identifier: GO:0004413
Parent terms: is a phosphotransferase activity, alcohol group as acceptor; is a amino acid kinase activity
